glycerol-3-phosphate dehydrogenase (quinone) activity
Rattus norvegicus, Gene Ontology annotations

Catalysis of the reaction: sn-glycerol 3-phosphate + a quinone = glycerone phosphate + a quinol.

Identifier: GO:0004368
Parent terms: is a oxidoreductase activity, acting on the CH-OH group of donors, quinone or similar compound as acceptor
Aspect: molecular function
Evidence codes: IBA biological aspect of ancestor; IDA direct assay; IEA electronic annotation; ISO sequence orthology; ISS sequence or structural similarity

Genes annotated directly (2):
- Gpd2 (glycerol-3-phosphate dehydrogenase 2): enables, IEA; ISS; IBA; ISO
- Gpd1 (glycerol-3-phosphate dehydrogenase 1): enables, IDA PMID:1834654
